Organism: Mus musculus
Source: CellMarker 2.0
Tissue: Epithelium
Condition: normal

Marker genes (1):
- Igfbp2 (insulin-like growth factor binding protein 2): experiment (PMID 32023462)

Cell type: Progenitor cell, Epithelium
Cell Ontology: CL:0011026
Papers: Cell Lineage Tracing Identifies Hormone-Regulated and Wnt-Responsive Vaginal Epithelial Stem cell. Cell reports 2020 (PMID 32023462)
